Phenotype: abnormal umbilical cord blood vessel morphology
Species: Mus musculus
Database: Mouse Genome Informatics, Mammalian Phenotype annotations of single-gene genotypes
Description: any structural anomaly of the three blood vessels, usually one large umbilical vein and two small umbilical arteries, buried within Wharton's jelly, that transport blood to and from the placenta, where exchange between the mother and fetus takes place; the umbilical vein carries oxygenated, nutrient-rich blood from the placenta to the fetus, and the umbilical arteries carry deoxygenated, nutrient-depleted blood from the fetus to the placenta
Identifier: MP:0012300
Synonyms: abnormal umbilical blood vessel morphology; abnormal umbilical vasculature; abnormal umbilical vessel morphology
Parent terms: is a abnormal umbilical cord morphology
Child terms with annotated genes: abnormal umbilical artery morphology (10); abnormal umbilical vein morphology (20); absent umbilical cord blood vessels (1)

Genes whose perturbation gives this phenotype (1):
- Cdh5 (cadherin 5): Cdh5<tm1Hub>/Cdh5<tm1Hub> PMID:10207135

Further genes annotated to more specific terms (28):
1700067K01Rik, Adcy9, Adm, Atp11a, B9d2, Bmp5, Brd2, Cert1, Chst11, D930028M14Rik, Dll4, Gm5544, H13, Hoxa13, Kctd10, Lx, Pam, Psph, Ramp2, Rpgrip1l, Samd1, Slc25a20, Tbx4, Tcf7l2, Traf6,
Trp53bp2, Xpnpep1, Zmynd11
